# response to UV-C

Organism: Xenopus laevis
Source: Gene Ontology annotations
Aspect: biological process
Evidence codes: IEA electronic annotation

Any process that results in a change in state or activity of a cell or an organism (in terms of movement, secretion, enzyme production, gene expression, etc.) as a result of a UV-C radiation stimulus. UV-C radiation (UV-C light) spans the wavelengths 100 to 280 nm.

Genes annotated directly (1):
- polh.S (polymerase (DNA directed), eta S homeolog): acts upstream of or within, IEA

Identifier: GO:0010225
Synonyms: response to germicidal ultraviolet light stimulus; response to germicidal ultraviolet radiation stimulus; response to shortwave ultraviolet light stimulus; response to shortwave ultraviolet radiation stimulus; response to UV-C light stimulus; response to UV-C radiation stimulus
Parent terms: is a response to UV
